# gamma-glutamylaminecyclotransferase activity

Organism: Arabidopsis thaliana
Source: Gene Ontology annotations
Aspect: molecular function
Evidence codes: IEA electronic annotation

Catalysis of the reaction: epsilon-(L-gamma-glutamyl)-L-lysine = L-lysine + 5-oxo-L-proline.

Genes annotated directly (2):
- AT3G02910 (AIG2-like (avirulence induced gene) family protein): enables, IEA
- AT5G46720 (AIG2-like (avirulence induced gene) family protein): enables, IEA

Identifier: GO:0061929
Parent terms: is a amidine-lyase activity
